# miR-876-5p

Organism: Homo sapiens
Source: TargetScan Human 7.2
Method: predicted from conserved seed matches in 3' UTRs; 8mer sites are usually the strongest, then 7mer-m8 and 7mer-A1

Predicted targets whose best site is 7mer-a1 (75):
BMPR2, ZNF451, CDC27, PAPOLG, SIK2, ATF7IP, NPAT, SLC25A26, NKAP, CAPZA1, SCAI, FAM168B, MTDH, PPP1CB, S1PR2, SPA17, SRGAP1, SRGAP2, DNAJC24, ABCG8, SNX11, ZC3H15, SPPL3, SEPHS1, C1QTNF2,
HNRNPU, ANKFY1, MRPL45, IFT74, CT62, IL5RA, PDZD2, PDE3B, GABRB1, IDE, GARRE1, COG8, ZDHHC21, RP11-422N16.3, SAMD8, ENSG00000272617, GPRIN3, PPM1L, TNIP1, AC073316.1, OSBPL10, RASSF5, DRC5, EIF5B, C6orf120,
KDM5A, BPTF, EN2, CAND1, KIF13B, RNF207, LDHA, SP2, KLHDC8A, ZFHX2, CCDC180, SLC43A2, TEAD3, CEP43, IMPG1, RYBP, SHB, FMN1, GJA9, HAUS6, RTKN2, DGAT1, FKBP15, ONECUT2, PDF

Predicted targets whose best site is 7mer-m8 (96):
- SGTB (small glutamine rich tetratricopeptide repeat co-chaperone beta)
- HSBP1 (heat shock factor binding protein 1)
- LYRM7 (LYR motif containing 7)
- CRISPLD1 (cysteine rich secretory protein LCCL domain containing 1)
- KCNC3 (potassium voltage-gated channel subfamily C member 3)
- UNC13A (unc-13 homolog A)
- IRGQ (immunity related GTPase Q)
- TNIK (TRAF2 and NCK interacting kinase)
- FAM162A (family with sequence similarity 162 member A)
- SMARCA1 (SNF2 related chromatin remodeling ATPase 1)
- MAP4 (microtubule associated protein 4)
- PTPRA (protein tyrosine phosphatase receptor type A)
- GPBP1 (GC-rich promoter binding protein 1)
- MTX3 (metaxin 3)
- ZNF445 (zinc finger protein 445)
- MTF1 (metal regulatory transcription factor 1)
- GLYR1 (glyoxylate reductase 1 homolog)
- ZDHHC5 (zDHHC palmitoyltransferase 5)
- PLEKHM3 (pleckstrin homology domain containing M3)
- RPS16 (ribosomal protein S16)
- SENP6 (SUMO specific peptidase 6)
- AFTPH (aftiphilin)
- MN1 (MN1 proto-oncogene, transcriptional regulator)
- PPP1R12B (protein phosphatase 1 regulatory subunit 12B)
- C8orf58 (chromosome 8 open reading frame 58)
- RXRA (retinoid X receptor alpha)
- BBX (BBX high mobility group box domain containing)
- DNAJC27 (DnaJ heat shock protein family (Hsp40) member C27)
- NLN (neurolysin)
- SNX24 (sorting nexin 24)
- TSC22D2 (TSC22 domain family member 2)
- SLC25A53 (solute carrier family 25 member 53)
- ADARB2 (adenosine deaminase RNA specific B2 (inactive))
- ENAH (ENAH actin regulator)
- SELENON (selenoprotein N)
- PEAK1 (pseudopodium enriched atypical kinase 1)
- SOCS4 (suppressor of cytokine signaling 4)
- CELF3 (CUGBP Elav-like family member 3)
- ENSG00000145075
- IFT70B (intraflagellar transport 70B)
- ANAPC16 (anaphase promoting complex subunit 16)
- CDCA2 (cell division cycle associated 2)
- WIZ (WIZ zinc finger)
- IFT70A (intraflagellar transport 70A)
- SLC6A1 (solute carrier family 6 member 1)
- DNAJB12 (DnaJ heat shock protein family (Hsp40) member B12)
- OGT (O-linked N-acetylglucosamine (GlcNAc) transferase)
- SOX17 (SRY-box transcription factor 17)
- STEAP3 (STEAP3 metalloreductase)
- CAMKK2 (calcium/calmodulin dependent protein kinase kinase 2)
- KCTD20 (potassium channel tetramerization domain containing 20)
- DDI2 (DDI proteasomal shuttling factor 2)
- RIMKLA (ribosomal modification protein rimK like family member A)
- PAK3 (p21 (RAC1) activated kinase 3)
- GMFG (glia maturation factor gamma)
- PAX6 (paired box 6)
- DNAJB4 (DnaJ heat shock protein family (Hsp40) member B4)
- XKR4 (XK related 4)
- SORCS1 (sortilin related VPS10 domain containing receptor 1)
- SUSD1 (sushi domain containing 1)
- RAB18 (RAB18, member RAS oncogene family)
- TOR1B (torsin family 1 member B)
- STIM2 (stromal interaction molecule 2)
- LIPH (lipase H)
- MRRF (mitochondrial ribosome recycling factor)
- ZNF24 (zinc finger protein 24)
- NAP1L1 (nucleosome assembly protein 1 like 1)
- HACE1 (HECT domain and ankyrin repeat containing E3 ubiquitin protein ligase 1)
- POLH (DNA polymerase eta)
- COL9A2 (collagen type IX alpha 2 chain)
- FBXO3 (F-box protein 3)
- ACVR2B (activin A receptor type 2B)
- FBXO33 (F-box protein 33)
- LINC03040 (long independently transcribed non-coding RNA 3040)
- CUX2 (cut like homeobox 2)
- SMAD2 (SMAD family member 2)
- SLC35A3 (solute carrier family 35 member A3)
- MBNL1 (muscleblind like splicing regulator 1)
- HNRNPA0 (heterogeneous nuclear ribonucleoprotein A0)
- NIPBL (NIPBL cohesin loading factor)
- DHRS12 (dehydrogenase/reductase 12)
- TMEM237 (transmembrane protein 237)
- RORB (RAR related orphan receptor B)
- PIK3CB (phosphatidylinositol-4,5-bisphosphate 3-kinase catalytic subunit beta)
- ERC1 (ELKS/RAB6-interacting/CAST family member 1)
- MTIF2 (mitochondrial translational initiation factor 2)
- GPR63 (G protein-coupled receptor 63)
- HS3ST1 (heparan sulfate-glucosamine 3-sulfotransferase 1)
- WDR59 (WD repeat domain 59)
- HMGB3 (high mobility group box 3)
- PHKA2 (phosphorylase kinase regulatory subunit alpha 2)
- AGO1 (argonaute RISC component 1)
- KPNA4 (karyopherin subunit alpha 4)
- YWHAZ (tyrosine 3-monooxygenase/tryptophan 5-monooxygenase activation protein zeta)
- CPN1 (carboxypeptidase N subunit 1)
- DOCK3 (dedicator of cytokinesis 3)

Predicted targets whose best site is 8mer (148):
THAP1, TMEM132B, SSR2, M1AP, RASAL2, SF3B1, QKI, ZC3H6, MYL2, CBX8, FSAF1, PHLDA1, UNC5D, KCNN3, HOMEZ, AP5M1, BICD2, SPATS2L, GNPDA2, KLHDC10, HKDC1, ALG14, NSD1, RC3H1, JARID2,
SEMA6A, ARL15, RFT1, CLCN6, FOXA2, MRPL19, ANGPT2, CBFA2T3, POU4F1, TGFBR1, FBXL3, WT1, ADAMTS4, VLDLR, GRHL1, VTA1, TYW5, PURA, ABI2, CNNM2, PARG, SCARB2, SPATS2, WDR6, RELCH,
SHC4, BMAL1, WAC, DBN1, ILRUN, ATP6V1G3, XYLT1, CEP97, LRRC14, GLIPR1, SYT6, ANK1, GRK5, DERL2, DPM1, LPP, EME1, LRRC40, RRAGD, KCNJ6, LHX9, CLLU1, EFHC2, PURB, SHISA9,
CCDC184, AC079447.1, MALSU1, PTPRD, GPR173, C2orf72, USP13, FUBP1, NXPH4, MTMR3, MICALL1, NEMP1, TMTC3, CCDC149, CTC1, HUWE1, POU6F1, MRPL17, UFSP2, CHM, PLEKHM1, AGL, IL6R, DST, HAL,
KLHL6, HOXC13, ATXN1, MED1, FBXW2, SFT2D2, NPTN, ANKH, PPL, LIN54, RAI14, AXIN2, PHC1, UNC5C, TFAP2A, GRAMD2A, G6PC3, TBC1D4, TFCP2, TESK2, ANKRD22, STEEP1, SESTD1, MAGI2, NEGR1,
EIF1AX, FAXC, TMEM81, BEND4, NEO1, DYRK1A, CAMK4, TRAPPC8, RGS17, PER1, DCX, TNFAIP8, ZSCAN29, RNF19B, KPNA6, VWDE, SEC62, KRT20, ZNF322, NAB2, AFAP1L1, CEP19, TNR
